Structure: Earp
Species: Caenorhabditis elegans
Database: Alliance of Genome Resources curated wild-type expression
Description: embryonic cell
Identifier: WBbt:0006646
Parent terms: is a E lineage cell; is a embryonic cell

Genes expressed here (11):
- elt-2 (Transcription factor elt-2): (Nematoda Life Stage, in situ reporter) PMID:9659934; (Nematoda Life Stage, immunohistochemistry) PMID:9659934; 1 more
- F22B7.9 (uncharacterized protein): (Nematoda Life Stage, in situ reporter) PMID:7581455
- F53H8.3 (Major facilitator superfamily (MFS) profile domain-containing protein): (Nematoda Life Stage, in situ reporter) PMID:11997343
- hlh-2 (Helix-loop-helix protein hlh-2): (Nematoda Life Stage, immunohistochemistry) PMID:9187144
- med-1 (GATA-type domain-containing protein): (Nematoda Life Stage, in situ reporter) PMID:11463373
- nhr-79 (Nuclear hormone receptor family member nhr-79;Nuclear receptor domain-containing protein): (Nematoda Life Stage, in situ reporter) PMID:11997343
- pax-3 (Paired box protein 3 homolog): (Nematoda Life Stage, in situ reporter) PMID:21854766
- pha-4 (Defective pharyngeal development protein 4): (Nematoda Life Stage, in situ reporter) PMID:18587405; (Nematoda Life Stage, RNA in situ) PMID:8812130
- rsks-1 (Ribosomal protein S6 kinase beta): (Nematoda Life Stage, in situ reporter) PMID:11997343
- srh-2 (G protein-coupled receptor;Serpentine Receptor, class H): (Nematoda Life Stage, immunohistochemistry) PMID:7781887
- unc-32 (V-type proton ATPase 116 kDa subunit a 1): (Nematoda Life Stage, in situ reporter) PMID:7581455
